Organism: Rattus norvegicus
Source: Gene Ontology annotations
Aspect: molecular function
Evidence codes: ISO sequence orthology

Genes annotated directly (1):
- Slc26a6 (solute carrier family 26 member 6): enables, ISO

GO term: formate transmembrane transporter activity
Enables the transfer of formate from one side of a membrane to the other. Formate is also known as methanoate, the anion HCOO- derived from methanoic (formic) acid.
Identifier: GO:0015499
Synonyms: formate uptake permease activity
Parent terms: is a monocarboxylic acid transmembrane transporter activity
